Disease: citrullinemia
Species: Homo sapiens
Database: Rat Genome Database disease ontology annotations
Description: An inherited urea cycle disorder that involves the accumulation of ammonia and other toxic substances in the blood.
Identifier: DOID:9273
Synonyms: argininosuccinic acid synthase deficiency disease; argininosuccinic acid synthetase deficiency; Argininosuccinic Acid Synthetase Deficiency, Complete; Argininosuccinic Acid Synthetase Deficiency Disease; argininosuccinic acid synthetase deficiency disease, partial; argininosuccinic acid synthetase deficiency, partial
Parent terms: is a urea cycle disorder
Child terms with annotated genes: classic citrullinemia (2); Citrullinemia Type 2 (2)
Evidence codes: EXP inferred from experiment; IAGP association of genotype and phenotype; ISS sequence or structural similarity

Genes annotated directly (4):
- ASS1 (argininosuccinate synthase 1): EXP from CTD; IAGP from ClinVar; IAGP from ClinVar PMID:11708871; 24 more | susceptibility, IAGP PMID:7557970
- SLC25A13 (solute carrier family 25 member 13): IAGP from ClinVar; IAGP from ClinVar PMID:10369257; IAGP from ClinVar PMID:11153906; 13 more
- SLC25A15 (solute carrier family 25 member 15): IAGP PMID:10369256; IAGP PMID:10805333
- SLCO2A1 (solute carrier organic anion transporter family member 2A1): IAGP from ClinVar PMID:24153155

Further genes annotated to more specific terms (2):
- APOB (apolipoprotein B)
- ARG1 (arginase 1)
